Set: embryonic lethal WBPhenotype:0000050 (part 2 of 2)
Species: Caenorhabditis elegans
Database: WormEnrichr library RNAi Phenotypes WormBase 2018
Set type: genes associated with a phenotype

Genes, continued:
K02B2.6, egl-27, C36B1.13, stc-1, arx-1, dxbp-1, cct-5, asb-1, prcc-1, snap-29, F56C11.5, aars-2, F49E8.7, dnj-11, ZK1307.9, ZK1127.4, goa-1, fshr-1, vab-7, unc-52, rod-1, acs-1, smc-5, vha-15, zyg-1,
nol-56, ints-1, aos-1, K06A5.2, rpl-34, his-63, allo-1, isp-1, C47E8.11, C35D10.5, icln-1, tor-2, eef-1A.1, spd-2, gpd-2, his-68, nlp-20, wrt-4, rnp-2, let-49, taf-9, ptr-4, eef-2, orc-2, his-34,
agl-1, icap-1, mrps-16, cul-1, dlat-1, rpb-10, F53A3.7, fnta-1, zen-4, mop-25.2, lpd-8, cul-3, asfl-1, dlst-1, ncbp-1, psf-1, C54G4.9, rpl-28, hrpf-2, hpo-12, uev-2, rpl-35, K03B4.1, dlc-1, mrpl-54,
F46B6.9, pdr-1, ctr-9, xpf-1, bath-29, pkc-3, his-45, imb-3, rpt-2, tlk-1, his-57, hmr-1, vha-1, nol-16, col-157, efr-3, inx-9, vep-1, mltn-3, ndub-7, Y53C12B.1, epg-4, ribo-1, rpn-11, sdc-2,
ubc-14, unc-116, cyb-3, syp-2, rbmx-2, kca-1, snr-5, gad-1, rbm-22, mig-1, F59E12.6, mrps-5, csn-2, perm-4, rab-7, egl-15, capg-1, ints-5, rps-26, dpy-18, npp-14, prx-13, pqn-59, nas-7, atp-5,
snpc-4, plrg-1, sacy-1, mes-3, tbb-1, K08C9.5, syd-9, bckd-1B, fah-1, C27F2.10, rha-1, atl-1, prp-19, oac-39, F23F1.5, gut-2, tsn-1, sqst-5, clu-1, sec-10, F46F2.3, C25H3.14, egl-26, Y71G10AR.4, dss-1,
B0280.17, lon-1, rpl-23A.1, F55A11.1, vha-6, capg-2, kel-3, Y51H7C.41, yars-2, swsn-1, such-1, cwn-1, C18E3.3, div-1, his-5, xpd-1, npp-20, let-805, C18A3.3, cye-1, sftd-3, pat-6, drh-3, H31G24.3, cpsf-4,
knl-3, mrps-18B, mrps-18C, wdr-12, W04B5.5, flap-1, cus-2, sea-2, H04D03.6, sqv-3, apx-1, ppfr-4, syf-1, hcp-4, prx-5, npp-19, F36D3.1, rad-54.B, Y10G11A.1, ceh-45, ncbp-2, C30G12.6, rsp-5, rbm-25, rpn-6.1,
pars-1, acdh-13, Y71F9AL.7, Y110A7A.9, tin-10, znf-593, Y46E12BL.2, ndus-8, gen-1, acs-4, natc-1, T06D8.2, vps-37, pitr-1, K04G7.1, Y54F10AR.1, gld-2, mdt-6, sucl-1, taf-12, F57B9.8, yju-2, che-1, T07F10.5, src-2,
hsp-6, rpl-3, C56G2.15, pfd-3, uba-2, map-2, npax-4, kcc-3, mat-1, ulp-4, rps-3A, Y39B6A.13, tre-5, mrt-1, C49C3.6, Y43E12A.3, ajm-1, mig-39, spn-4, erh-2, pfd-5, gtnt-47, nspb-1, ucr-1, rpl-12,
Y57G7A.5, cwc-15, cdk-5, C47E12.2, hrpr-1, clic-1, gfl-1, his-52, ZC262.7, syx-7, isw-1, Y67D2.2, tkr-3, neg-1, T02H6.11, ZK507.3, trmt-6, orc-1, rae-1, ant-1.1, erh-1, cutl-22, klp-16, gsp-2, smk-1,
trpp-8, his-3, exoc-8, rpl-14, F34D10.3, his-49, skr-7, ect-2, fmo-4, his-47, F10G2.2, mog-4, pam-1, Y8A9A.3, alh-7, R10E8.6, F40F8.1, D2024.5, herd-1, csn-4, eif-3.I, smg-2, F32B5.6, mans-4, T22H9.1,
unc-60, msp-152, thum-3, ZC8.6, nsf-1, clec-219, elt-3, hrpa-1, cdc-48.3, ZK858.5, inos-1, arl-1, spe-26, stip-1, his-39, paa-1, str-245, mdt-19, ama-1, mdl-1, wago-1, rgs-10, B0393.8, gly-2, snap-1,
W09G12.8, his-62, nuo-1, nduf-9, icp-1, rhgf-2, ythc-2, oma-2, his-4, T25G3.3, hmp-2, bud-31, cts-1, R10D12.10, T15B7.1, gfm-1, trr-1, ben-1, mel-28, lpl-1, rps-29, perm-1, mppb-1, mrpl-45, osta-2,
myo-3, rpb-5, rpb-4, atad-3, utp-11, nhr-288, Y71F9AM.8, dot-1.1, gpd-4, T20D3.14, let-4, sas-5, T20B12.7, ast-1, lmd-2, slx-1, zif-1, H18N23.2, srh-11, C50E3.5, F35G12.5, his-42, paf-2, ego-1, T09B4.2,
elac-2, thoc-2, gln-6, W10C8.4, wdr-54, lido-14, snu-66, fkh-2, cil-7, mog-1, rpt-6, luc-7L, nekl-1, set-4, acin-1, apc-11, vab-2, ZK1127.5, F38A1.13, pho-1, mrps-25, sna-2, attf-6, rps-4, cyk-3,
hut-1, dcp-66, mek-2, xrn-1, T24E12.6, rfc-4, ptr-2, sar-1, mltn-4, mlc-4, tbc-2, hpo-9, nhr-61, efl-1, ints-9, hlh-12, trap-2, swsn-7, vit-4, ceh-18, cox-5B, F49C12.12, F44A2.3, ife-5, akap-1,
ddx-17, cpsf-1, eif-1, hel-1, F26F2.7, mcm-5, mfap-1, nspb-4, rab-10, sas-1, mat-3, gop-2, smz-1, mes-6, cdc-6, rab-5, gldi-5, pas-7, inx-21, his-10, nduf-11, dsh-2, mps-1, W02D9.2, cpar-1,
znf-622, lido-10, wars-1, lam-3, Y54G9A.5, rbm-39, zipt-11, bltp-3B, his-46, lin-38, kle-2, B0001.2, tph-1, lsl-1, vha-9, Y57A10A.27, his-43, erm-1, his-16, gtf-2F1, nob-1, daf-31, pat-3, tag-151, Y54H5A.2,
smu-1, sucl-2, rme-8, fndc-1, mlh-1, tmed-10, vha-20, gex-3, W06E11.1, etfa-1, col-146, lsm-7, glb-4, act-1, homt-1, acr-6, ZK353.3, ifb-1, hda-2, mma-1, dpy-22, ifet-1, F02E9.3, thoc-5, iars-1,
C35A11.4, hum-8, his-30, gkow-1, nrf-6, F26E4.7, eas-1, lin-5, ttb-1, eelo-1, cyn-12, prp-40, pbs-2, rpl-17, rpn-1, vha-17, dnj-30, clec-233, F10B5.2, klc-1, T26E3.7, T01C3.11, vps-39, ubc-12, T08B1.1,
sec-61.G, C55B7.11, Y71H2B.2, lipt-1, kin-10, ndua-13, rbpl-1, cyb-1, sknr-1, F42C5.6, erd-2.1, mus-101, lin-23, alh-4, msp-32, iff-1, gop-1, sas-4, rnp-7, hil-6, ttn-1, F29B9.5, sym-1, pstk-1, mml-1,
wbp-11, tofu-5, glit-1, lido-11, mrpl-47, emg-1, btb-7, F11E6.6, cdk-12, hasp-2, nmy-1, ndub-10, B0464.9, tub-2, tsfm-1, arx-5, nmt-1, msp-33, lev-11, spo-11, aakg-5, gtf-2H4, memi-1, nfs-1, arp-11,
F58F12.1, cpg-1, fbxa-62, smi-1, gfrp-1, M151.1, kbp-1, ptp-2, gst-25, let-19, sds-22, sec-12, pak-1, mel-26, mpk-1, cogc-5, F31D4.2, lem-4, R53.4, frpr-4, sago-1, JC8.4, etfb-1, let-630, syf-3,
F58F6.5, rpt-5, Y69H2.3, Y41C4A.11, F44B9.8, col-133, his-67, rpl-10L, hil-7, F48E3.2, pod-1, fat-7, unc-108, his-56, F18A1.7, nhr-23, elt-1, dhhc-8, sams-5, snr-3, ndab-2, Y69A2AR.18, adah-1, mcm-2, sftb-2,
mdt-27, mev-1, srh-132, mog-5, ntl-2.1, srz-4, Y22D7AL.10, pir-2, hadb-1, thk-1, C33E10.5, Y39E4B.11, C16A3.5, snr-4, T09A5.5, zfp-2, scly-1, rars-1, vrk-1, icd-2, wve-1, mdt-11, copz-1, hat-1, C25A1.16,
enol-1, snx-1, F09E5.8, rsp-7, xpa-1, tfg-1, pole-3, W06D11.3, his-26, mcm-6, ubq-2, C32D5.8, hpo-39, gls-1, arf-5, Y48G8AL.15, vha-11, teg-4, ant-1.4, mcm-3AP, gpa-16, cin-4, pab-1, hmgr-1, F59B10.3,
tyms-1, mltn-5, ran-3, lsm-4, pqn-41, rps-12, dapk-1, sld-5, F43G6.16, rnp-9, cbd-1, uba-1, zim-3, Y105C5A.1, rpap-2, ceh-20, F15A4.2, K12H4.5, laf-1, fipp-1, F59A6.2, let-754, byn-1, cdk-4, T01G5.8,
ifc-1, D1046.18, orc-5, M57.2, camt-1, zig-5, C47G2.3, C17G10.13, Y54G11A.4, mdt-26, T19D12.1, mrps-10, slc-25A51, ife-3, col-184, unc-73, Y53C10A.15, mei-2, syx-5, snf-10, chp-1, lex-1, ceh-100, hrpk-1, smrd-1,
nhx-1, F43E2.1, ufd-3, inpp-1, C48B6.2, C33F10.8, tofu-6, atp-1, hrdl-1, dip-2, mab-21, dct-9, vit-3, rig-4, ztf-3, skr-8, his-7, mrps-12, cyh-1, npp-8, pod-2, prp-39, snpn-1, erfa-1, Y39B6A.25,
mrps-26, wwp-1, pas-6, fars-3, cpr-1, srd-30, hlh-28, saps-1, pah-1, hlh-13, F10E7.9, lnkn-1, mff-2, rpl-5, npp-5, rps-11, rpl-37.1, dnj-22, ify-1, his-1, mdt-17, ile-2, F23H11.5, acbp-6, ztf-27,
bli-1, papl-1, dhc-1, timm-17B.2, F32H2.6, mtm-3, rpc-1, M03F4.6, xpb-1, ZK632.11, C32F10.4, ruvb-2, pes-1, cyn-4, gid-7, R05D3.8, bath-1, gmpr-1, W07E11.1, vit-5, acs-20, mrpl-28, F52G2.3, Y39G10AR.9, K12H4.3,
exos-4.1, rps-2, apc-2, ints-7, affl-2, rpl-27A, ipgm-1, eif-2Bbeta, ima-2, let-418, ftt-2, his-48, rsp-1, adss-1, eftu-2, vps-16, M195.2, maph-1.1, tsr-1, C05C10.5, T19A6.4, mex-1, thoc-7, maph-1.2, attf-3,
mig-32, mop-25.1, pat-12, mif-2, bud-13, rpl-13A, tbce-1, scc-1, ctsa-1.2, phb-2, skr-1, aps-3, hlh-29, rpl-23, set-16, tir-1, rps-5, math-1, nxf-2, pnk-1, enpl-1, mdt-28, T04G9.4, nhr-6, lsy-2,
mel-11, srrt-1, F47G3.3, K12C11.1, Y55F3BR.2, cct-6, dpl-1, srpa-72, pph-5, rga-4, T26A8.4, cya-2, T26C5.3, mec-8, dcap-2, F11G11.5, maf-1, sqt-1, xpg-1, unc-62, gpb-1, mdt-31, erd-2.2, fbxa-169, prx-19,
him-14, K08E5.1, cdk-8, nucl-1, T05H4.4, spdl-1, oops-1, btb-19, C36B1.6, nrf-5, san-1, pir-1, hpo-19, C50F4.6, T22D1.5, pygl-1, col-131, his-2, twk-4, sym-2, dao-5, F55B11.2, swsn-9, mrg-1, glr-2,
vha-13, evl-14, mes-1, F11G11.15, his-27, sago-2, C27A2.12, spig-1, rbbp-5, algn-2, cubn-1, puf-12, nspb-3, pha-1, nuo-4, fbxb-13, F47E1.4, csn-1, ran-5, mig-6, prp-18, ZK686.3, prp-38, tars-1, bir-2,
lpd-9, F36G9.3, mrpl-16, sgo-1, C33G8.2, cox-4, Y71G12B.27, his-41, coh-1, mrpl-13, pbs-4, sqv-2, F55A11.4, taf-6.2, apa-2, cyn-7, ntfc-1, dib-1, ath-1, Y59E9AR.1, Y57G11C.31, arx-7, mrpl-24, ndc-80, rpl-6,
nhr-58, agt-2, srd-29, ekl-1, egg-3, mog-7, pid-3, Y51H7BR.8, cpr-3, srh-48, R05G9.3, rpl-15, sumv-2, C25A11.2, eif-3.B, slc-25A42, srpa-68, rho-1, F57B9.3, glp-1, lsy-22, Y45F10B.13, gop-3, skr-17, etr-1,
gdi-1, ldb-1, esyt-2, tlf-1, sand-1, twk-26, tpa-1, acdh-3, ins-17, C05C8.7, nap-1, aptf-2, mrpl-41, gcc-2, tam-1, puf-11, taf-5, ngp-1, citk-1, gpch-1, gogo-1, ptc-3, alg-1, air-2, nduc-2,
prp-8, rab-8, F38A5.22, coh-3, pbs-7, spt-16, sfa-1, emb-5, R04F11.2, usp-39, myo-1, vps-41, F53G2.12, fbxa-145, cox-6C, R05H5.3, lis-1, pcn-1, bcas-2, rmh-1, cct-4, sptf-3, cls-1, atx-2, abu-14,
sec-23, cls-2, cpb-3, rme-2, riok-1, ulp-2, cdt-1, skn-1, htp-1, F52D10.2, tpxl-1, vps-4, gfat-2, phdh-1, Y40B1B.7, F01G4.6, Y64G10A.2, F49B2.6, dbt-1, emc-6, K07B1.4, Y41C4A.7, prpf-4, unc-39, air-1,
prmt-5, prp-4, lir-1, E04F6.4, Y116A8C.33, sop-3, cyp-31A3, rps-10, dli-1, sec-5, exos-7, clc-6, hpo-35, tomm-20, suf-1, T08B2.11, K04F10.3, ccr-4, pro-2, csb-1, sca-1, T09B9.4, pyp-1, ekl-7, F10E9.4,
bir-1, spc-1, toe-1, cct-8, Y62E10A.23, npp-10, B0207.6, pash-1, C53A5.9, K05C4.2, spin-2, tomm-40, pbrm-1, mrpl-42, bug-1, dohh-1, C47D12.2, imb-1, mog-3, T04A8.7, rpb-2, citk-2, klc-2, cogc-6, eef-1B.1,
vps-2, sna-3, ddb-1, col-147, vha-2, gsp-1, hrg-9, ubxn-3, K07A12.5, T04A8.8, nsun-1, mrps-30, lact-9, K03H1.11, rfc-3, oma-1, ego-2, T25B9.9, dpy-31, F21D12.3, wee-1.3, C55A6.11, his-50, syp-6, vbh-1,
cyb-2.2, rpl-36A, F44E5.1, B0545.4, aph-1, pcm-1, hcp-1, rhgf-1, dhhc-6, irx-1, syx-4, npl-4.1, mapk-15, clec-119, T26C12.1, lst-1, T20B12.3, ran-2, K06A4.6, meg-3, W02H5.2, skr-2, pri-1, vang-1, snu-13,
daf-11, pat-10, hbl-1, cpsf-2, nhx-6, dgtr-1, Y47G6A.15, Y67A10A.3, his-59, rplp-1, mrpl-48, snb-2, gpc-2, spt-5, atx-3, gars-1, morc-1, mrps-14, let-2, dpy-30, F32D8.13, ykt-6, cars-1, Y111B2A.12, C52E4.12,
prp-6, C25E10.11, aps-1, inf-1, emb-27, C52B11.4, fzr-1, epg-2, col-62, T24A6.1, let-716, vha-10, glp-4, trpa-1, T04G9.7, ggtb-1, rpn-5, nipi-3, nssp-44, Y65B4BL.6, his-61, pas-1, ifd-2, syp-5, cdk-9,
F32E10.5, apd-3, mig-10, hsp-110, srz-23, cox-5A, cdc-37, dml-1, algn-8, lsm-1, mrpl-30, swsn-4, wrm-1, T13C5.10, hal-2, vig-1, kbp-4, utp-20, kbp-3, his-28, dcaf-1, bcat-1, nhr-25, F14F9.3, F26E4.4,
rps-13, ima-1, pad-1, mrpl-40, T10B5.3, perm-5, clec-178, rbx-1, cest-27, pax-3, Y39G10AR.11, mrpl-15, metl-17, hira-1, pad-2, srdf-2.1, lst-4, R08F11.1, snr-1, F10D11.6, mrps-17, rps-3, chd-3, cul-6, tln-1,
Y71F9B.6, tin-9.2, srd-28, npp-9, cyp-31A5, clsp-1, rnp-6, pptr-2, blos-4, uaf-2, R144.11, egl-45, nssp-7, pptr-1, apb-1, rps-7, mel-32, ppk-1, rpl-27, tbx-9, ubq-1, ZK973.9, paxt-1, lgmn-1, bath-36,
sin-3, rab-11.1, cap-2, mfsd-13.2, smgl-2, strd-1, ifp-1, jmjd-1.2, fog-1, mrpl-37, pxl-1, Y73F4A.2, F31E3.6, pms-2, rbm-28, gtf-2E2, rga-3, his-32, gpr-1, cki-1, Y82E9BR.2, coa-4, ostd-1, ucr-11, ife-1,
aptf-3, tat-1, apb-3, rpl-24, mrpl-32, cdc-73, pqn-22, asg-1, ndub-3, ZK809.5, mbk-2, zyg-11, sax-2, F13C5.2, rpl-8, unc-120, Y71F9AL.6, ears-1, popl-1, mvk-1, rfc-2, mnat-1, his-11, T19D12.2, rpl-35A,
C49C8.6, set-23, npp-2, dars-2, csr-1, K01G5.10, rbm-34, T26E4.18, F31F7.1, rec-8, gon-4, cdk-11.1, rfp-1, aspm-1, ani-1, aldo-2, R119.5, Y73B3B.3, akt-1, gpa-12, pal-1, F22D6.9, his-6, ril-2, rde-1,
lem-2, sut-1, F20B6.1, rps-27, crn-1, par-2, ccm-3, lsm-6, cacn-1, ife-2, apm-3, evl-20, cec-4, die-1, ccch-5, arx-3, M02B1.4, tra-1, grl-10, his-20, K12C11.6, symk-1, rpl-21, F10D7.5, rpn-2,
K03B8.4, ost-1, ced-9, cyp-42A1, rpl-18, ceh-86, elli-1, C06A6.2, rpl-11.1, tost-1, sqt-3, Y54E10A.6, pxn-2, iscu-1, sftb-1, ntl-3, emb-9, mrpl-18, his-71, vhp-1, perm-2, Y56A3A.28, fbf-2, lam-1, C04F5.8,
Y71H2AM.20, W04D2.4, eif-3.D, his-64, repo-1, hars-1, gtnt-39, ril-1, smc-4, pos-1, sel-5, ash-2, prg-1, nstp-3, Y73B3A.18, kbp-2, larp-1, snpc-1.1, rad-50, C25H3.7, C16C8.4, elpc-2, mcp-1, eif-2alpha, rgr-1,
gldi-9, mai-1, eat-6, tsr-2, skr-9, snpc-3.4, F42A8.1, rsp-3, lelo-1, F36A2.7, mdt-4, deps-1, C41D11.3, mdt-30, prp-3, mex-6, cox-6B, eif-2gamma, ceh-43, efn-4, tpst-2, C01G5.5, nmad-1, T10E9.6, tank-1,
mrps-35, nhr-66, rde-3, cyc-2.2, Y75B7B.2, hsp-60, chk-2, nse-1, eps-8, nfm-1, vps-32.1, syf-2, pygo-1, fbxa-136, his-55, mrpl-9, figl-1, ola-1, Y105E8A.20, rpl-9, R10H10.3, rpt-1, vab-10, ptc-1, iffb-1,
fum-1, eif-2A, F10E9.7, K10D2.5, let-92, vha-14, inx-22, top-2, bop-1, rpoa-12, vars-1, Y67H2A.10, rpl-13, fntb-1
